Organism: Homo sapiens
Source: GenCC gene-disease validity submissions

Genes (3):
- AMT (aminomethyltransferase): definitive (autosomal recessive, ClinGen) PMID:6469978 PMID:6863283; strong (autosomal recessive, Labcorp Genetics (formerly Invitae)) PMID:605899 PMID:16450403; definitive (autosomal recessive, Myriad Women's Health); definitive (autosomal recessive, Natera)
- GCSH: limited (autosomal recessive, Ambry Genetics)
- GLDC: definitive (autosomal recessive, ClinGen) PMID:1996985 PMID:16601880; strong (autosomal recessive, Labcorp Genetics (formerly Invitae)) PMID:605899 PMID:16601880; definitive (autosomal recessive, Myriad Women's Health); definitive (autosomal recessive, Natera)

Disease: glycine encephalopathy
Identifier: MONDO:0011612
